Organism: Mus musculus
Source: miEAA, GO Annotations indirect mature

microRNAs (7):
- mmu-miR-9-5p
- mmu-miR-155-5p
- mmu-miR-301b-3p
- mmu-miR-692
- mmu-miR-758-3p
- mmu-miR-425-5p
- mmu-miR-3071-5p

microRNA set: response to acidic pH (GO:0010447)
